# anchored component of synaptic vesicle membrane

Organism: Homo sapiens
Source: miEAA, miRPathDB GO Cellular component mature

microRNAs (2):
hsa-miR-4418, hsa-miR-483-3p
